Organism: Homo sapiens
Source: miEAA, miRBase Seed family mature

microRNAs (1):
- hsa-miR-4796-5p

microRNA set: GUCUAUA
